# gga-miR-1728-5p

Organism: Gallus gallus
Source: miRDB v6.0
Method: targets predicted by MirTarget, scored from 50 to 100; a score above 80 is most likely real

Predicted targets, score 80 to 90 (11):
AGPAT3, ARHGAP10, COL24A1, DNAJB14, NEUROD1, PELI3, RAB7B, RASEF, RBM33, SPTLC2, VCAN

Predicted targets, score 90 to 100 (6):
- ABCG1 (ATP binding cassette subfamily G member 1)
- FAN1 (FANCD2/FANCI-associated nuclease 1)
- FBN1 (fibrillin 1)
- RHOBTB1 (Rho related BTB domain containing 1)
- SLITRK1 (SLIT and NTRK like family member 1)
- SNX9 (sorting nexin 9)

Transcript models since retired from RefSeq, score 80 or more (13):
XM_015280584, XM_015278051, XM_015284226, XM_015278050, XM_015281412, XM_015284222, XM_015280586, XM_015284224, XM_015276677, XM_015288129, XM_015284223, XM_015280585, XM_004935662
